GO term: neuron intrinsic apoptotic signaling pathway in response to oxidative stress
Species: Rattus norvegicus
Database: Gene Ontology annotations
Description: The series of molecular signals in which an intracellular signal is conveyed to trigger the apoptotic death of a neuron. The pathway is induced in response to oxidative stress, a state often resulting from exposure to high levels of reactive oxygen species, and ends when the execution phase of apoptosis is triggered.
Identifier: GO:0036480
Parent terms: is a intrinsic apoptotic signaling pathway in response to oxidative stress; part of neuron apoptotic process
Aspect: biological process
Evidence codes: ISO sequence orthology

Genes annotated directly (2):
- Daxx (death-domain associated protein): involved in, ISO
- Map3k5 (mitogen-activated protein kinase kinase kinase 5): involved in, ISO
